IL1L
Caenorhabditis elegans, Alliance of Genome Resources curated wild-type expression

Inner labial neuron

Identifier: WBbt:0004553
Parent terms: is a IL1 neuron; is a head neuron; part of IL sensillum left; part of anterior ganglion (post)

Genes expressed here (58):
- acc-2 (Acetylcholine-gated chloride channel subunit acc-2): (Nematoda Life Stage, in situ reporter) PMID:33378642
- agr-1 (Agrin): (Nematoda Life Stage, in situ reporter) PMID:17710131
- aqp-6 (Aquaporin): (Nematoda Life Stage, in situ reporter) PMID:17229810
- ceh-100 (Homeobox domain-containing protein): (L4 larva Ce, expression assay) PMID:32814896
- ceh-18 (Homeobox protein ceh-18;POU domain protein): (L4 larva Ce, in situ reporter) PMID:32814896
- ceh-21 (Homeobox protein ceh-21): (L4 larva Ce, in situ reporter) PMID:32814896
- ceh-30 (Homeobox protein ceh-30): (L4 larva Ce, in situ reporter) PMID:32814896
- ceh-32 (Homeobox protein ceh-32): (L4 larva Ce, expression assay) PMID:32814896
- ceh-38 (Homeobox protein ceh-38;One cut domain family member): (L4 larva Ce, in situ reporter) PMID:32814896
- ceh-39 (Homeobox protein ceh-39): (L4 larva Ce, in situ reporter) PMID:32814896
- ceh-41 (Homeobox domain-containing protein): (L4 larva Ce, in situ reporter) PMID:32814896
- ceh-43 (Homeobox domain-containing protein;Homeobox protein ceh-43): (L4 larva Ce, in situ reporter) PMID:32814896
- ceh-44 (Homeobox protein cut-like ceh-44): (L4 larva Ce, expression assay) PMID:32814896
- ceh-48 (One cut domain family member): (L4 larva Ce, in situ reporter) PMID:32814896
- ceh-58 (Homeobox domain-containing protein): (L4 larva Ce, expression assay) PMID:32814896
- ceh-74 (Homeobox domain-containing protein): (L4 larva Ce, in situ reporter) PMID:32814896
- ceh-82 (Homeobox domain-containing protein): (L4 larva Ce, in situ reporter) PMID:32814896
- ceh-88 (Homeobox domain-containing protein): (L4 larva Ce, in situ reporter) PMID:32814896
- che-2 (WD_REPEATS_REGION domain-containing protein): (Nematoda Life Stage, in situ reporter) PMID:10518500
- daf-1 (Cell surface receptor daf-1): (Nematoda Life Stage, in situ reporter) PMID:10887089
- daf-9 (3-ketosteroid oxygenase;Cytochrome P450): (Nematoda Life Stage, in situ reporter) PMID:11782415
- deg-1 (Degenerin deg-1): (Nematoda Life Stage, in situ reporter) PMID:8994058
- deg-3 (Acetylcholine receptor subunit alpha-type deg-3): (Nematoda Life Stage, in situ reporter) PMID:7718248
- eat-20 (Abnormal pharyngeal pumping eat-20): (Nematoda Life Stage, in situ reporter) PMID:10655217
- eat-4 (Major facilitator superfamily (MFS) profile domain-containing protein;putative vesicular glutamate transporter eat-4): (Nematoda Life Stage, in situ reporter) PMID:9870947; (Nematoda Life Stage, in situ reporter) PMID:33378642; 2 more
- egl-4 (cGMP-dependent protein kinase;cGMP-dependent protein kinase egl-4): (Nematoda Life Stage, in situ reporter) PMID:12495624
- elp-1 (Echinoderm microtubule-associated protein-like elp-1;HELP domain-containing protein): (Nematoda Life Stage, in situ reporter) PMID:19014691
- exc-7 (RRM domain-containing protein): (newly molted young adult hermaphrodite Ce, expression assay) PMID:32550450
- flp-3 (TPLGTMRF-amide): (Nematoda Life Stage, in situ reporter) PMID:34741504; (Nematoda Life Stage, in situ reporter) PMID:15236235; 3 more
- goa-1 (Guanine nucleotide-binding protein G(o) subunit alpha): (Nematoda Life Stage, in situ reporter) PMID:7886454
- inx-12 (Innexin-12): (Nematoda Life Stage, in situ reporter) PMID:19621339
- inx-18 (Innexin): (Nematoda Life Stage, in situ reporter) PMID:19621339
- lin-41 (Protein lin-41): (Nematoda Life Stage, expression assay) PMID:35622497
- lys-1 (Lysozyme-like protein 1): (Nematoda Life Stage, in situ reporter) PMID:12176330
- madd-4 (Protein madd-4): (Nematoda Life Stage, in situ reporter) PMID:22014523
- mapk-15 (Mitogen-activated protein kinase 15): (Nematoda Life Stage, in situ reporter) PMID:28745435
- mec-6 (Mechanosensory abnormality protein 6): (Nematoda Life Stage, in situ reporter) PMID:12478294
- mir-124 (ncRNA): (Nematoda Life Stage, in situ reporter) PMID:20176573
- nfya-1 (Nuclear transcription factor Y subunit nfya-1): (larva Ce, in situ reporter) PMID:36330709; (adult Ce, in situ reporter) PMID:36330709
- nfyb-1 (Nuclear transcription factor Y subunit nfyb-1): (Nematoda Life Stage, in situ reporter) PMID:36330709
- nlp-11 (Neuropeptide-like peptide 11): (Nematoda Life Stage, in situ reporter) PMID:11717458
- nlp-6 (Neuropeptide-Like Protein): (Nematoda Life Stage, in situ reporter) PMID:11717458
- nmgp-1 (Neuronal Membrane GlycoProtein): (adult hermaphrodite Ce, in situ reporter) PMID:34816431
- osm-6 (Intraflagellar transport protein 52 C-terminal domain-containing protein): (Nematoda Life Stage, in situ reporter) PMID:9475731
- pnc-1 (nicotinamidase): (Nematoda Life Stage, in situ reporter) PMID:24753121
- poml-1 (PON (paraoxonase) and MEC-6 Like): (Nematoda Life Stage, in situ reporter) PMID:26941331
- ref-2 (Zinc finger transcription factor ref-2): (adult Ce, in situ reporter) PMID:28972122; (larva Ce, in situ reporter) PMID:28972122
- sox-2 (HMG box domain-containing protein;Transcription factor sox-2): (Nematoda Life Stage, in situ reporter) PMID:26341465; (Nematoda Life Stage, RNA in situ) PMID:26153233
- srab-12 (Serpentine Receptor, class AB (class A-like)): (Nematoda Life Stage, in situ reporter) PMID:15618405
- tcl-2 (T-cell defective protein 2): (Nematoda Life Stage, in situ reporter) PMID:12679102
- top-1 (DNA topoisomerase 1): (Nematoda Life Stage, in situ reporter) PMID:22452997
- trp-4 (Ion transport domain-containing protein): (Nematoda Life Stage, in situ reporter) PMID:33378642
- trpa-1 (Ion transport domain-containing protein;Transient receptor potential cation channel subfamily A member 1 homolog): (Nematoda Life Stage, in situ reporter) PMID:17450139
- ttll-11 (Tubulin polyglutamylase ttll-11): (Nematoda Life Stage, in situ reporter) PMID:29129530
- unc-103 (Cyclic nucleotide-binding domain-containing protein;Potassium voltage-gated channel unc-103): (Nematoda Life Stage, in situ reporter) PMID:16399684
- unc-7 (Innexin;Innexin unc-7): (Nematoda Life Stage, in situ reporter) PMID:19621339
- unc-8 (Degenerin unc-8): (Nematoda Life Stage, in situ reporter) PMID:36330709
- unc-9 (Innexin;Innexin unc-9): (Nematoda Life Stage, in situ reporter) PMID:19621339
